Organism: Homo sapiens
Source: Gene Ontology annotations
Aspect: biological process
Evidence codes: IBA biological aspect of ancestor; IEA electronic annotation; IMP mutant phenotype; ISS sequence or structural similarity

Genes annotated directly (4):
- SCG5 (secretogranin V): involved in, ISS; IBA; IEA
- HTR1A (5-hydroxytryptamine receptor 1A): involved in, IEA
- ANXA1 (annexin A1): involved in, IMP PMID:19625660
- CCKAR (cholecystokinin A receptor): involved in, IBA

Further genes annotated to more specific terms (239):
AACS, ABAT, ABCA12, ABCC8, ACSL4, ADCY5, ADCY8, ADCYAP1, ADORA1, ADRA2A, ADRA2C, AGT, AGTR1, AIMP1, ALDOA, ALOX5, ARRB1, BAD, BAIAP3, BLK, BMAL1, BMP6, BMP8A, BRSK2, C1QTNF1,
C1QTNF3, C2CD2L, CACNA2D1, CACNG4, CAMP, CAPN10, CARTPT, CASR, CCL5, CCN3, CD38, CDK16, CELA2A, CHD7, CHGA, CLOCK, CPT1A, CRH, CRHBP, CRHR1, CRHR2, CRY1, CRY2, CYP19A1, DAB2,
DOC2B, DRD2, DYNLL1, ECRG4, EDN1, EDN3, EFNA5, EIPR1, ENSA, EPHA5, FAM3D, FFAR1, FFAR2, FFAR3, FFAR4, FGA, FGB, FGF23, FGG, FOXA2, FOXO1, G6PC2, GABBR1, GAL, GALR1,
GCG, GCK, GDF9, GHRH, GHRHR, GHRL, GHSR, GIP, GIPR, GJA1, GLUD1, GNAI1, GNAO1, GNAQ, GNAS, GNAZ, GPER1, GPLD1, GPRC6A, GRP, HADH, HCAR2, HFE, HLA-DRB1, HNF1A,
HNF4A, HTR2C, IFNG, IL10, IL10RA, IL11, IL1B, IL6, IL6R, IL6ST, ILDR1, INHA, INHBA, INHBB, INS, IRS1, IRS2, ISL1, ITSN1, JAGN1, JAK2, KCNA5, KCNB1, KCNJ11, KCNK16,
KCNK9, KISS1, KISS1R, KLF7, LEP, LIF, LRRC8A, MCU, MIDN, MLXIPL, MRGPRE, MTNR1B, MYB, MYRIP, NADK, NEUROD1, NKX3-1, NKX6-1, NLGN2, NMB, NMU, NNAT, NOS2, NPFF, NPVF,
NR0B2, NR1D1, NR1H4, OPRK1, OSBP, OSM, OXCT1, P2RY1, PASK, PAX8, PCK2, PDE8B, PDX1, PER2, PICK1, PIM3, PLA2G3, PLA2G6, PPARD, PPARG, PPP3CB, PRKACA, PRKACB, PRKACG, PRKCA,
PRKD1, PRKN, PSMD9, RAB11FIP1, RAB11FIP3, RAB11FIP5, RAB8B, RAC1, RAPGEF3, RAPGEF4, RASL10B, RBP4, REST, RETN, RFX3, RFX6, RPH3AL, SCT, SELENOT, SIRT3, SIRT4, SIRT6, SLC16A1, SLC25A22, SLC2A2,
SLC30A8, SLC8B1, SLC9B2, SNAP25, SNX4, SOX11, SOX4, SPP1, SRI, SRRM3, SSTR5, STX1A, STX4, STXBP4, SYBU, SYT7, TAC1, TACR1, TACR2, TACR3, TARDBP, TCF7L2, TFAP2B, TFR2, TM7SF3,
TNF, TNFSF11, TRPA1, TRPM4, TRPM5, TSPO, TUNAR, UCN, UCN3, UCP2, UQCC2, VAMP7, VAMP8, ZBED6

GO term: regulation of hormone secretion
Any process that modulates the frequency, rate or extent of the regulated release of a hormone from a cell.
Identifier: GO:0046883
Parent terms: is a regulation of cell communication; is a regulation of hormone levels; is a regulation of signaling; is a regulation of secretion by cell
Regulates: regulates hormone secretion
Child terms with annotated genes: regulation of gonadotropin secretion (12); positive regulation of hormone secretion (142); negative regulation of hormone secretion (59); regulation of adiponectin secretion (7); regulation of peptide hormone secretion (189); regulation of histamine secretion by mast cell (4); regulation of steroid hormone secretion (21); regulation of testosterone secretion (2)
